3'-5' DNA/RNA helicase activity
Aspergillus nidulans FGSC A4, Gene Ontology annotations

Unwinding of a DNA/RNA duplex in the 3' to 5' direction, driven by ATP hydrolysis.

Identifier: GO:0033679
Synonyms: 3' to 5' DNA/RNA helicase activity; ATP-dependent 3' to 5' DNA/RNA helicase activity; ATP-dependent 3'-5' DNA/RNA helicase activity
Parent terms: is a DNA/RNA helicase activity
Aspect: molecular function
Evidence codes: IEA electronic annotation

Genes annotated directly (3):
- ANIA_06070 (MCM DNA helicase complex subunit MCM4): contributes to, IEA
- ANIA_00228 (MCM DNA helicase complex subunit MCM6): contributes to, IEA
- ANIA_05992 (mini-chromosome maintenance complex protein 7): contributes to, IEA
